# Plasma Cell Inflammation

Organism: Homo sapiens
Source: Harmonizome dataset DisGeNET Gene-Disease Associations
Set type: disease
Association: gene-disease associations curated from genetic association studies
Measurement: genetic association by data aggregation from genome-wide association and other genetic association studies

Genes (16):
- ALB (albumin)
- B2M (beta-2-microglobulin)
- CCND1 (cyclin D1)
- CD19 (CD19 molecule)
- CD38 (CD38 molecule)
- CD68 (CD68 molecule)
- CXCL8 (C-X-C motif chemokine ligand 8)
- FBLN5 (fibulin 5)
- IL10 (interleukin 10)
- IL6 (interleukin 6)
- MYOM2 (myomesin 2)
- NCAM1 (neural cell adhesion molecule 1)
- PCNA (proliferating cell nuclear antigen)
- SDC1 (syndecan 1)
- TLR4 (toll like receptor 4)
- TNFSF13 (TNF superfamily member 13)

Link: https://www.disgenet.org/browser/0/1/0/C0391861
